CCL7 (Homo sapiens): relations recorded in curated interaction databases

CCL7 interacts with ACKR1 (HPRD) [PMID 13679391]; ACKR2 (BioGRID/HPRD) [PMID 9364936, 9405404]; ACKR4 (DIP/HPRD) [PMID 10734104]; CCR1 (DIP/BioGRID/HPRD) [PMID 7545673, 8530354, 9336350]; CCR10 (HPRD) [PMID 9364936]; CCR2 (DIP/HPRD) [PMID 8530354, 9195948, 9312096, 9336350]; CCR3 (DIP/BioGRID/HPRD) [PMID 8642344, 10733106]; CCR5 (DIP/HPRD) [PMID 10477718]; CXCL6 (IntAct/BioGRID) [PMID 28381538]; CXCR3 (DIP) [PMID 9660793]; ELAVL1 (BioGRID) [PMID 19322201]; FEZ1 (IntAct/BioGRID/HPRD) [PMID 16169070]; MMP1 (HPRD) [PMID 12149192]; MMP13 (HPRD) [PMID 12149192]; MMP14 (HPRD) [PMID 12149192]; MMP2 (BioGRID/HPRD) [PMID 10947989]; MMP3 (HPRD) [PMID 12149192]; TLE5 (IntAct/HPRD) [PMID 16169070]; UBQLN1 (IntAct/BioGRID) [PMID 25416956]; UBQLN2 (IntAct/BioGRID) [PMID 32296183]; XCL2 (IntAct/BioGRID) [PMID 28381538].